Gene set: enterotoxin F, Staphylococcal
Species: Homo sapiens
Database: Harmonizome dataset CTD Gene-Chemical Interactions
Link: http://ctdbase.org/detail.go?type=chem&acc=C030107
Set type: chemical
Association: gene-chemical associations by manual literature curation
Measurement: association by literature curation

Genes (7):
- CCL3 (C-C motif chemokine ligand 3)
- CCL4 (C-C motif chemokine ligand 4)
- IFNG (interferon gamma)
- IL1B (interleukin 1 beta)
- IL2 (interleukin 2)
- IL6 (interleukin 6)
- TNF (tumor necrosis factor)
